# Thex_458, allen brain

Organism: Homo sapiens
Source: Human Reference Atlas ASCT+B tables
Organ: allen brain
References: Siletti, Kimberly et al. 2022. "Transcriptomic diversity of cell types across the adult human brain." bioRxiv. https://doi.org/10.1101/2022.10.12.511898; https://doi.org/10.1101/2022.10.12.511898

Gene markers (3):
RGS16, NTS, LINC01320

Located in: thalamus
